Nadolol Action Pathway
Mus musculus, PathWhiz, Enrichment Map gene sets

Identifier: PW000371
Note: members projected from human orthologs

Genes (40):
Abcc8 Abcc9 Adrb1 Atp1a1 Atp1a2 Atp1a3 Atp1b1 Atp1b2 Atp1b3 Atp2a2 Cacna1c Cacna1g Cacna1h Cacna2d2 Cacnb1 Chrm2 Dlg1 Hcn4 Kcna5 Kcnd3 Kcne1 Kcne2 Kcnh2 Kcnj11 Kcnj2
Kcnj3 Kcnj4 Kcnj5 Kcnj8 Kcnk1 Kcnq1 Prkaca Prkar1a Ryr2 Scn5a Slc8a1 Snta1 Sntb1 Sntb2 Tpm2
